# mRNA cap binding (GO:0098808)

Organism: Homo sapiens
Source: miEAA, GO Annotations indirect mature

microRNAs (302):
hsa-let-7a-5p, hsa-let-7b-5p, hsa-let-7e-5p, hsa-miR-103a-3p, hsa-miR-107, hsa-miR-10b-3p, hsa-miR-1193, hsa-miR-1207-5p, hsa-miR-124-3p, hsa-miR-1249-5p, hsa-miR-1255a, hsa-miR-1255b-5p, hsa-miR-125a-3p, hsa-miR-126-5p, hsa-miR-1275, hsa-miR-1286, hsa-miR-1298-3p, hsa-miR-132-3p, hsa-miR-1321, hsa-miR-1343-3p, hsa-miR-1343-5p, hsa-miR-145-3p, hsa-miR-148a-3p, hsa-miR-148b-3p, hsa-miR-149-3p,
hsa-miR-152-3p, hsa-miR-15a-5p, hsa-miR-15b-5p, hsa-miR-16-2-3p, hsa-miR-16-5p, hsa-miR-181b-2-3p, hsa-miR-181b-3p, hsa-miR-184, hsa-miR-185-5p, hsa-miR-186-5p, hsa-miR-187-5p, hsa-miR-1911-5p, hsa-miR-192-5p, hsa-miR-195-3p, hsa-miR-195-5p, hsa-miR-204-3p, hsa-miR-204-5p, hsa-miR-21-5p, hsa-miR-211-5p, hsa-miR-2115-5p, hsa-miR-214-3p, hsa-miR-215-5p, hsa-miR-221-3p, hsa-miR-222-3p, hsa-miR-223-5p,
hsa-miR-2277-3p, hsa-miR-302c-5p, hsa-miR-30a-5p, hsa-miR-30d-5p, hsa-miR-31-3p, hsa-miR-3120-3p, hsa-miR-3121-3p, hsa-miR-3133, hsa-miR-3144-5p, hsa-miR-3150a-3p, hsa-miR-3175, hsa-miR-3192-5p, hsa-miR-3197, hsa-miR-329-3p, hsa-miR-33a-5p, hsa-miR-33b-5p, hsa-miR-342-5p, hsa-miR-34c-3p, hsa-miR-3613-3p, hsa-miR-3616-3p, hsa-miR-3619-3p, hsa-miR-3619-5p, hsa-miR-362-3p, hsa-miR-3620-3p, hsa-miR-3649,
hsa-miR-3660, hsa-miR-3664-5p, hsa-miR-3680-3p, hsa-miR-3690, hsa-miR-3691-3p, hsa-miR-374b-3p, hsa-miR-376a-3p, hsa-miR-378a-5p, hsa-miR-382-3p, hsa-miR-3908, hsa-miR-3910, hsa-miR-3918, hsa-miR-3921, hsa-miR-3934-5p, hsa-miR-3940-5p, hsa-miR-3942-5p, hsa-miR-412-3p, hsa-miR-424-5p, hsa-miR-4256, hsa-miR-4263, hsa-miR-4270, hsa-miR-4306, hsa-miR-4308, hsa-miR-4314, hsa-miR-4328,
hsa-miR-4420, hsa-miR-4441, hsa-miR-4495, hsa-miR-4507, hsa-miR-4509, hsa-miR-4510, hsa-miR-4522, hsa-miR-4524a-3p, hsa-miR-4525, hsa-miR-4526, hsa-miR-455-3p, hsa-miR-4643, hsa-miR-4644, hsa-miR-4646-5p, hsa-miR-4653-5p, hsa-miR-466, hsa-miR-4665-5p, hsa-miR-4666a-5p, hsa-miR-4667-5p, hsa-miR-4668-3p, hsa-miR-4682, hsa-miR-4690-3p, hsa-miR-4699-3p, hsa-miR-4700-5p, hsa-miR-4703-5p,
hsa-miR-4714-5p, hsa-miR-4716-3p, hsa-miR-4719, hsa-miR-4722-5p, hsa-miR-4723-5p, hsa-miR-4728-5p, hsa-miR-4739, hsa-miR-4744, hsa-miR-4755-5p, hsa-miR-4756-5p, hsa-miR-4763-3p, hsa-miR-4766-3p, hsa-miR-4776-5p, hsa-miR-4785, hsa-miR-4795-3p, hsa-miR-4799-5p, hsa-miR-4803, hsa-miR-491-3p, hsa-miR-495-3p, hsa-miR-497-5p, hsa-miR-5002-5p, hsa-miR-5006-3p, hsa-miR-5010-5p, hsa-miR-504-5p, hsa-miR-505-5p,
hsa-miR-506-5p, hsa-miR-5094, hsa-miR-510-3p, hsa-miR-513b-5p, hsa-miR-516a-3p, hsa-miR-516b-3p, hsa-miR-5187-5p, hsa-miR-5193, hsa-miR-520a-3p, hsa-miR-520d-5p, hsa-miR-524-5p, hsa-miR-541-3p, hsa-miR-542-5p, hsa-miR-548a-5p, hsa-miR-548ab, hsa-miR-548ad-5p, hsa-miR-548ae-5p, hsa-miR-548ak, hsa-miR-548am-5p, hsa-miR-548an, hsa-miR-548ap-5p, hsa-miR-548aq-5p, hsa-miR-548ar-5p, hsa-miR-548as-5p, hsa-miR-548au-5p,
hsa-miR-548av-5p, hsa-miR-548ay-5p, hsa-miR-548az-5p, hsa-miR-548b-5p, hsa-miR-548bb-5p, hsa-miR-548c-3p, hsa-miR-548c-5p, hsa-miR-548d-5p, hsa-miR-548e-5p, hsa-miR-548h-5p, hsa-miR-548i, hsa-miR-548j-5p, hsa-miR-548k, hsa-miR-548l, hsa-miR-548n, hsa-miR-548o-5p, hsa-miR-548p, hsa-miR-548t-5p, hsa-miR-548v, hsa-miR-548w, hsa-miR-548y, hsa-miR-5582-5p, hsa-miR-559, hsa-miR-5685, hsa-miR-5688,
hsa-miR-5692a, hsa-miR-5698, hsa-miR-576-5p, hsa-miR-578, hsa-miR-583, hsa-miR-590-5p, hsa-miR-602, hsa-miR-605-3p, hsa-miR-6074, hsa-miR-6077, hsa-miR-6125, hsa-miR-6127, hsa-miR-6129, hsa-miR-6130, hsa-miR-6132, hsa-miR-6133, hsa-miR-615-3p, hsa-miR-6165, hsa-miR-619-5p, hsa-miR-623, hsa-miR-625-5p, hsa-miR-627-5p, hsa-miR-646, hsa-miR-6506-5p, hsa-miR-6511b-5p,
hsa-miR-652-3p, hsa-miR-654-5p, hsa-miR-658, hsa-miR-671-5p, hsa-miR-6719-3p, hsa-miR-6730-3p, hsa-miR-6731-5p, hsa-miR-6742-3p, hsa-miR-6750-5p, hsa-miR-6751-5p, hsa-miR-6754-3p, hsa-miR-6754-5p, hsa-miR-6755-3p, hsa-miR-6758-5p, hsa-miR-6763-5p, hsa-miR-6765-5p, hsa-miR-6769a-5p, hsa-miR-6769b-5p, hsa-miR-6777-3p, hsa-miR-6777-5p, hsa-miR-6781-5p, hsa-miR-6783-3p, hsa-miR-6785-5p, hsa-miR-6792-5p, hsa-miR-6793-5p,
hsa-miR-6794-5p, hsa-miR-6795-5p, hsa-miR-6797-5p, hsa-miR-6803-5p, hsa-miR-6804-5p, hsa-miR-6811-5p, hsa-miR-6820-5p, hsa-miR-6822-5p, hsa-miR-6825-5p, hsa-miR-6827-5p, hsa-miR-6832-3p, hsa-miR-6836-5p, hsa-miR-6837-3p, hsa-miR-6838-5p, hsa-miR-6841-3p, hsa-miR-6852-5p, hsa-miR-6856-3p, hsa-miR-6856-5p, hsa-miR-6870-5p, hsa-miR-6873-5p, hsa-miR-6878-5p, hsa-miR-6883-5p, hsa-miR-6887-5p, hsa-miR-6889-5p, hsa-miR-6895-5p,
hsa-miR-7-1-3p, hsa-miR-7-2-3p, hsa-miR-7109-5p, hsa-miR-7111-5p, hsa-miR-7162-5p, hsa-miR-761, hsa-miR-764, hsa-miR-802, hsa-miR-8054, hsa-miR-8055, hsa-miR-8063, hsa-miR-8064, hsa-miR-8081, hsa-miR-8085, hsa-miR-8089, hsa-miR-8485, hsa-miR-873-5p, hsa-miR-892c-5p, hsa-miR-92a-1-5p, hsa-miR-92a-2-5p, hsa-miR-92b-5p, hsa-miR-937-5p, hsa-miR-939-3p, hsa-miR-939-5p, hsa-miR-944,
hsa-miR-95-5p, hsa-miR-99a-5p
